Organism: Homo sapiens
Source: Harmonizome dataset GAD Gene-Disease Associations
Set type: disease
Association: gene-disease associations curated from genetic association studies
Measurement: genetic association by data aggregation from genome-wide association and other genetic association studies

Genes (8):
- FGG (fibrinogen gamma chain)
- FGA (fibrinogen alpha chain)
- CETP (cholesteryl ester transfer protein)
- NOS3 (nitric oxide synthase 3)
- ESR1 (estrogen receptor 1)
- FGB (fibrinogen beta chain)
- ESR2 (estrogen receptor 2)
- APOE (apolipoprotein E)

Gene list: cardiovascular disease risk
disease cluster belonging to disease group cardiovascular (Genetic Association Database)
